Organism: Mus musculus
Source: Gene Ontology annotations
Aspect: cellular component
Evidence codes: IEA electronic annotation; TAS traceable author statement

Genes annotated directly (3):
- Lama4 (laminin, alpha 4): part of, TAS PMID:21421915; IEA
- Lamb2 (laminin, beta 2): part of, TAS PMID:21421915; IEA
- Lamc1 (laminin, gamma 1): part of, TAS PMID:21421915; IEA

GO term: laminin-421 trimer
A laminin complex composed of alpha4, beta2 and gamma1 polypeptide chains.
Identifier: GO:0043258
Synonyms: laminin-421 complex; laminin-9 complex
Parent terms: is a laminin trimer
